# positive regulation of leukocyte activation

Organism: Homo sapiens
Source: Harmonizome dataset GO Biological Process Annotations 2023
Set type: biological process
Association: gene-biological process associations from curated gene annotations
Measurement: association by literature curation

Any process that activates or increases the frequency, rate, or extent of leukocyte activation. (Gene Ontology, GO_0002696)

Genes (21):
- CD2 (CD2 molecule)
- CD226 (CD226 molecule)
- CEBPA (CCAAT enhancer binding protein alpha)
- CLEC4D (C-type lectin domain family 4 member D)
- CLEC7A (C-type lectin domain containing 7A)
- CRLF2 (cytokine receptor like factor 2)
- EHHADH (enoyl-CoA hydratase and 3-hydroxyacyl CoA dehydrogenase)
- HAVCR1 (hepatitis A virus cellular receptor 1)
- HSPD1 (heat shock protein family D (Hsp60) member 1)
- IL33 (interleukin 33)
- IRGM (immunity related GTPase M)
- KARS1 (lysyl-tRNA synthetase 1)
- NECTIN2 (nectin cell adhesion molecule 2)
- PLPP6 (phospholipid phosphatase 6)
- SPACA3 (sperm acrosome associated 3)
- THBS1 (thrombospondin 1)
- TLR4 (toll like receptor 4)
- TLR6 (toll like receptor 6)
- TNIP2 (TNFAIP3 interacting protein 2)
- TSLP (thymic stromal lymphopoietin)
- WNT5A (Wnt family member 5A)

Link: http://amigo.geneontology.org/amigo/term/GO_0002696
